# increased spatial extent of subtelomeric heterochromatin assembly

Organism: Schizosaccharomyces pombe
Source: PomBase single-locus phenotype annotations

A cellular process phenotype observed in the vegetative growth phase of the life cycle in which heterochromatin is assembled over a larger portion of the subtelomeric region of the chromosome than normal.

Genes whose perturbation gives this phenotype (4):
- cpn1 (caprin): cpn1delta (deletion, Chromatin immunoprecipitation experiment) PMID:40063661
- leo1 (RNA polymerase II-associated Paf1 complex protein Leo1): leo1delta (deletion, Chromatin immunoprecipitation experiment) PMID:25972440
- mst2 (histone acetyltransferase Mst2): mst2delta (deletion, Chromatin immunoprecipitation experiment) PMID:25774602
- swi6 (heterochromatin (HP1) family chromodomain protein Swi6): swi6delta (deletion, Chromatin immunoprecipitation experiment) PMID:26438724

Identifier: FYPO:0004749
Synonyms: increased spatial extent of heterochromatin assembly at subtelomere; increased spatial extent of subtelomeric heterochromatin assembly during vegetative growth; increased spatial extent of subtelomeric heterochromatin formation
Parent terms: is a increased spatial extent of heterochromatin assembly
